cell migration involved in heart formation
Danio rerio, Gene Ontology annotations

The orderly movement of a cell from one site to another that contribute to the formation of the heart. The initial heart structure is made up of mesoderm-derived heart progenitor cells and neural crest-derived cells.

Identifier: GO:0060974
Parent terms: is a cell migration involved in heart development; part of heart formation
Child terms with annotated genes: neural crest cell migration involved in heart formation (1); cardioblast migration (4)
Aspect: biological process
Evidence codes: IMP mutant phenotype

Genes annotated directly (1):
- cemip2 (cell migration inducing hyaluronidase 2): acts upstream of or within, IMP PMID:21896630

Further genes annotated to more specific terms (5):
- pdgfra (platelet-derived growth factor receptor, alpha polypeptide)
- pdgfaa (platelet-derived growth factor alpha polypeptide a)
- glrx2 (glutaredoxin 2)
- vegfaa (vascular endothelial growth factor Aa)
- tdgf1 (teratocarcinoma-derived growth factor 1)
